# G/T mismatch-specific thymine-DNA glycosylase activity

Organism: Xenopus laevis
Source: Gene Ontology annotations
Aspect: molecular function
Evidence codes: IEA electronic annotation

Hydrolyzes mismatched double-stranded DNA and polynucleotides, releasing free thymine and leaving an apyrimidinic (AP) site.

Genes annotated directly (1):
- tdg.S (thymine DNA glycosylase S homeolog): enables, IEA

Identifier: GO:0141016
Parent terms: is a pyrimidine-specific mismatch base pair DNA N-glycosylase activity
